Set: PMC2676302__F5
Species: Homo sapiens
Database: Harmonizome dataset PFOCR Pathway Figure Associations 2023
Description: Major trends in mRNA expression at 56 days on experimental diets and summary network analysis among genes (Pathway Figure Optical Character Recognition, )
Study: PMC2676302
Link: https://pfocr.wikipathways.org/figures/PMC2676302__F5.html
Set type: pathway

Genes (15):
- ACACA (acetyl-CoA carboxylase alpha)
- ACLY (ATP citrate lyase)
- FABP4 (fatty acid binding protein 4)
- FADS2 (fatty acid desaturase 2)
- FASN (fatty acid synthase)
- G6PD (glucose-6-phosphate dehydrogenase)
- GPAM (glycerol-3-phosphate acyltransferase, mitochondrial)
- LPIN2 (lipin 2)
- PPARD (peroxisome proliferator activated receptor delta)
- PPARG (peroxisome proliferator activated receptor gamma)
- PRKAA1 (protein kinase AMP-activated catalytic subunit alpha 1)
- SCAP (SREBF chaperone)
- SCD (stearoyl-CoA desaturase)
- SLC27A1 (solute carrier family 27 member 1)
- THRSP (thyroid hormone responsive)
